MP:0001850 increased susceptibility to otitis media
Mus musculus, Enrichr library MGI Mammalian Phenotype 2017

Set type: genes associated with a phenotype

Genes (24):
Kif27, Stk36, Bpifa1, Tgif1, Sh3pxd2b, Mecom, Cby1, Ctnnb1, E2f4, Celsr1, Phex, Isl1, Eya4, Ulk4, Sall4, Rpl38, Idua, Fbxo11, Fgfr1, Naglu, Chd7, Tbx1, Dnah5, Muc5b
